Organism: Homo sapiens
Source: Rat Genome Database disease ontology annotations
Evidence codes: IAGP association of genotype and phenotype

Genes annotated directly (1):
- ALPL (alkaline phosphatase, biomineralization associated): IAGP from ClinVar PMID:10332035

Further genes annotated to more specific terms (6):
- SMAD3 (SMAD family member 3)
- FBN1 (fibrillin 1)
- POLE (DNA polymerase epsilon, catalytic subunit)
- SLC2A10 (solute carrier family 2 member 10)
- ACTA2 (actin alpha 2, smooth muscle)
- TGFBR1 (transforming growth factor beta receptor 1)

Disease: Livedo Reticularis
A condition characterized by a reticular or fishnet pattern on the skin of lower extremities and other parts of the body. This red and blue pattern is due to deoxygenated blood in unstable dermal blood vessels. The condition is intensified by cold exposure and relieved by rewarming.
Identifier: DOID:9001467
Parent terms: is a peripheral vascular disease; is a Skin Manifestations; is a vascular skin disease
Child terms with annotated genes: Familial Thoracic Aortic Aneurysm 6 (5); Facial Dysmorphism, Immunodeficiency, Livedo, and Short Stature (1)
